Organism: Homo sapiens
Source: Enrichr library DGIdb Drug Targets 2024
Set type: protein targets of a drug or compound
Resource: https://dgidb.org/

Genes (12):
CDK5, DYRK1B, CDK7, CDK8, PRKD3, CLK4, GSK3A, CDK9, GSK3B, CDK2, MELK, TAOK1

Set: BMS 387032
